Organism: Homo sapiens
Source: miEAA, miRWalk GO mature

microRNAs (5):
- hsa-miR-1-3p
- hsa-miR-25-3p
- hsa-miR-324-5p
- hsa-miR-331-3p
- hsa-miR-484

microRNA set: GO0030836 positive regulation of actin filament depolymerization
